Organism: Homo sapiens
Source: Harmonizome dataset DisGeNET Gene-Disease Associations
Set type: disease
Association: gene-disease associations curated from genetic association studies
Measurement: genetic association by data aggregation from genome-wide association and other genetic association studies

Genes (8):
- ARID1A (AT-rich interaction domain 1A)
- CCNQ (cyclin Q)
- GJA1 (gap junction protein alpha 1)
- MCTP2 (multiple C2 and transmembrane domain containing 2)
- MYRF (myelin regulatory factor)
- NKX2-5 (NK2 homeobox 5)
- TMEM258 (transmembrane protein 258)
- ZIC3 (Zic family zinc finger 3)

Gene list: Congenital Atresia Of Mitral Valve
Link: https://www.disgenet.org/browser/0/1/0/C0344760
